Germ cell, Embryo, Gonadoblastoma
Homo sapiens, CellMarker 2.0

Cell Ontology: CL:0000586
Papers: Stem cell marker OCT3/4 in tumor biology and germ cell tumor diagnostics: history and future. Critical reviews in oncogenesis 2007 (PMID 17425502)
Tissue: Embryo
Condition: Gonadoblastoma

Marker genes (1):
- POU5F1 (POU class 5 homeobox 1): reported as OCT4; experiment (PMID 17425502)
